microRNA set: RP11-250B2.3
Species: Homo sapiens
Database: miEAA, NPInter mature

microRNAs (7):
hsa-miR-144-3p, hsa-miR-199a-5p, hsa-miR-199b-5p, hsa-miR-216a-3p, hsa-miR-27b-3p, hsa-miR-3129-5p, hsa-miR-3681-3p
